Gene list: Dysgenesis Of Corpus Callosum
Species: Homo sapiens
Database: Harmonizome dataset DisGeNET Gene-Disease Associations
Link: https://www.disgenet.org/browser/0/1/0/C0431369
Set type: disease
Association: gene-disease associations curated from genetic association studies
Measurement: genetic association by data aggregation from genome-wide association and other genetic association studies

Genes (25):
ALDH18A1, ATG9A, CREBBP, DCHS1, DYNC1H1, EARS2, EED, FAT4, FOXG1, GPSM2, L1CAM, MCOLN1, MTOR, NONO, NT5C2, PAFAH1B1, PYCR1, SIN3A, SNAP29, SON, SPAST, SPG11, TBCK, TUBA8, ZNF462
